# phospholipid biosynthetic process

Organism: Nakaseomyces glabratus CBS 138
Source: Gene Ontology annotations
Aspect: biological process
Evidence codes: IEA electronic annotation

The chemical reactions and pathways resulting in the formation of a phospholipid, a lipid containing phosphoric acid as a mono- or diester.

Genes annotated directly: acts upstream of or within, IEA (9):
CAGL0I08745g CAGL0C03069g CAGL0J06226g CAGL0G03157g CAGL0L13068g SLC1 CAGL0I03784g CAGL0K09570g INO1

Further genes annotated to more specific terms (17):
- CAGL0J00319g
- CAGL0L03135g
- CAGL0B04015g
- CAGL0G03861g
- CAGL0L00979g
- CAGL0C03630g
- VPS34 (phosphatidylinositol 3-kinase VPS34)
- CAGL0F03597g
- PGS1 (CDP-diacylglycerol--glycerol-3-phosphate 3-phosphatidyltransferase)
- CAGL0G01925g
- PBN1 (Pbn1p)
- GPI14 (glycosylphosphatidylinositol-alpha 1,4 mannosyltransferase I)
- CAGL0M05621g
- CAGL0H01089g
- CAGL0I03894g
- CAGL0B02233g
- HMG1 (hydroxymethylglutaryl-CoA reductase (NADPH) HMG1)

Identifier: GO:0008654
Synonyms: phospholipid anabolism; phospholipid biosynthesis; phospholipid formation; phospholipid synthesis
Parent terms: is a phospholipid metabolic process; is a lipid biosynthetic process; is a organophosphate biosynthetic process
Child terms with annotated genes: isopentenyl diphosphate biosynthetic process (2); dolichyl monophosphate biosynthetic process (1); glycerophospholipid biosynthetic process (16); mannosyl-inositol phosphorylceramide biosynthetic process (1)
